microRNA set: mitochondrial translational termination
Species: Homo sapiens
Database: miEAA, miRPathDB GO Biological process mature

microRNAs (1):
hsa-miR-16-5p
